EFO-21
Homo sapiens, Harmonizome dataset GDSC Cell Line Gene Expression Profiles

disease: cystoadenocarcinoma (Cell Line Ontology, CLO_0002892)

Set type: cell line
Association: gene-cell line associations by differential expression of gene across cell lines
Measurement: gene expression by microarray

High expression (163):
PLVAP, ANAPC13, LPP, EDN1, TAGLN, RRN3, CLDN16, ZNF185, MCFD2, RRAGB, IL1A, AASDHPPT, MARF1, TRIM8, LAMP3, LSG1, FGF18, RIOK2, ACAP2, ZPR1, PPP1R2, REXO2, PFDN1, NCBP2, OPA1,
CCN2, PTX3, CDH5, TTC1, CRIPT, SENP5, OCRL, FNDC3B, SPAG1, ENOX2, RNF7, NOMO2, SPON1, SELP, ATP13A3, SOX17, SIRT5, PAK2, TIE1, KCNMB3, JPH2, SGCG, DNAJB9, RPP40, RIPK2,
EIF3J, VAMP7, PAX2, CDH6, SLC25A14, BET1, HSPG2, COQ7, ATF1, HYOU1, PRR13, SRPRB, ANKRD1, TUFT1, TNFSF18, CUEDC1, TPK1, DHX29, THUMPD1, CUL5, LMAN2L, DLG1, RPS6KB1, SDC2, VPS8,
FEZ2, MTERF3, PECAM1, PNPO, FMR1, TGFBR2, PKN1, TXNRD2, OGFRL1, PURA, SNX24, RBM22, RSL1D1, COL4A1, EXOSC7, EEF1E1, GLS, MFAP5, NAA10, SERPING1, EDN2, RNF41, SLC9A6, NUBP1, LIAS,
NRCAM, RASL12, DNAJC4, GFRA1, HHEX, NCKAP1, HPN, PTTG1IP, MAPK9, CLEC16A, TAF7, CLDN1, CP, RIMS1, CAMLG, NUAK1, PKNOX1, SRSF8, IVD, ICAM1, EIF5A2, MAP4K3, PLS3, SNAPC5, FAM8A1,
ELANE, DVL3, OSGIN2, PARN, HOXB7, ZW10, GNGT1, HSPA9, ATF6, SAP30L, MMRN2, MOSPD1, MTHFS, PIGF, AMOTL2, PHACTR2, RPL26L1, NUS1P3, BFAR, CDV3, ZNF652, ADCY9, CCPG1, DNAJA2, ACYP2,
DENR, ABRAXAS2, RHEB, COL4A2, CRIM1, NDFIP1, RNASE2, PAWR, GNG11, PPCS, RENBP, LGALS14, ZNF322P1

Low expression (526):
FAM120C ABHD17A GLRA3 GAPDH CYP2C9 ELN TPI1 GJA10 EIF4E2 SREBF2 HIGD1B ASCL1 MC2R SLC22A13 GNG4 PKP1 MAP3K1 COMMD1 FDFT1 PAX3 PASK TNNT3 NAV1 GRIN2D GDAP1
CCL21 HECW1 COPG2 ADGRV1 GPT PRLH GAST GRK4 EIF4A3 AARSD1 TNR NMBR PHTF2 CCL22 CHD4 APOA2 EVX1 CLEC4M PTCRA HOXD12 MAP3K10 PUM2 ETV3 AVL9 GIGYF2
SLC7A4 SYN1 SLC10A2 TRPM6 IL5RA LMO7 TNP1 PDE3A CLEC1A GFI1B CASR FCN3 TUB SOAT2 UBE2N ZG16 JAK3 SYNGR4 APOC4 PGS1 FBXW7 TMEM80 CRYBB1 DDT CCDC9
VRK3 PSG2 CCL25 NXF2 LILRB5 TTC22 NR0B2 OR3A3 ZNF384 GAD2 ZNF219 CDHR2 KRT32 TENT2 TMOD2 FGD6 LAMA1 GPER1 MYCT1 LTK MLF2 CYP11B2 ARHGAP28 UNC5C PLIN1
ZNF208 SCRG1 SUMO4 ITFG2 FGF16 LRRTM4 ADIPOR2 SRSF2 NDUFA9 IL36RN SERPIND1 FTSJ3 DNAI1 MARK1 CER1 ZNF613 TSSK2 GLP2R PABPN1 SUMO2 PLXNC1 RPH3A OR7E19P FSHR NIN
RGSL1 CEMIP CRY2 MED4 KCNB2 ZNF586 ADAMTS12 TAS2R14 PPEF1 TNNI3K CRHBP CDC50B TCEAL2 AREL1 NCOA2 KCNN1 NSG2 PRDM16 ATXN8OS ATG4B TEX11 NCR3 ALOX15 COL5A3 KLHL1
IL22RA1 ATP2B1 ETFDH ZFHX2 CACNA1F DDX47 GZMH KCNAB3 PSORS1C1 SSTR1 SLC27A6 GHSR CENPO ADH1A ZNF343 EFHC2 RRP9 SHOX TTLL5 SYN3 VSNL1 RAD23B S1PR5 ALPI KRT33B
LRP2BP CHRM2 GABRR2 MT3 GJA5 RIC3 FN3K LIMK1 IPO9 ZNF407 GPR50 UBE2O GH1 MGAT3 DKFZP434A062 PEX5 SLC24A2 YJU2B BPNT1 LGI2 YWHAQ PFKFB1 LIFR LRCH1 PBRM1
CYP26A1 HTN1 PPARGC1A MGC40069 KBTBD4 LGI1 LARP4B MSC ZBTB16 CST8 TYR SIGLEC7 SORCS3 CCDC87 CCR8 PSME2 ACSL6 GRIA4 PDE6H M6PR ITGB6 USP9X HNF4G WNT2B DSCR4
ALX4 MSMO1 LRP8 SLC6A7 RFC2 GABARAPL3 SCLY PTPRN EIF4E HILPDA CASQ2 CACNA1E MADD TSPO2 KCNJ9 MED26 PPP2R1A CLCA2 ICOSLG BPIFA1 PTENP1 SCNN1B LHX3 CD5 IGKC
CD1A HS3ST1 ETS1 GK GNRH2 SEMA6C TRIM17 KCNJ3 POLD1 PTGER1 GDF10 GSG1 DKK4 SCNN1G TSPAN8 DGCR5 KRT20 OR7C2 TPSD1 TREX2 OR1A2 KCNG2 LRRC3 OR1D2 ARTN
ADAMTS2 YTHDF3 ATP8B3 MAGEA6 PHYHIP GFRA3 UMOD GRK3 B3GNT4 STAB1 TFDP3 CDKL1 SPCS3 SNAPC3 ADAM22 GABRA5 DCLRE1C SCN7A ALAS2 PRKG2 ASMT FANCF RCC1 GABRA2 SAFB
SLC6A11 HBBP1 RAMP3 SLC2A3 GUCY1A2 SEZ6L MYBPC3 NMUR1 NECAP1 KIF25 RBM25 LYPD3 OR2C1 H2BC3 NSUN5P1 MED25 VGLL3 OR1F1 EPHA3 DNAH9 SSTR3 DNASE1 ST3GAL5 ALX3 FABP7
CRYGA KCNV1 ABHD6 ZMAT4 PTPRZ1 SLC6A14 RBX1 CYSLTR1 SGSM3 ADAMTS9 MAPK8IP1 NRP2 DOC2B F7 TTC31 IL5 SLC66A3 RBP3 GNB3 TRPA1 TREML2 SLC17A3 CENPB CPA1 PMS2P2
PRKG1 AMACR KAT6B ING4 ZBTB32 ERICH1 FCRL2 ATP2B3 ELOVL6 MPPED1 MYOG BCL2L14 TCAP ACTL8 P2RX6 INHBC ARF1P1 MLNR UBE2NL NTSR1 HOXC5 TULP3 PGK2 PHB2 ONECUT2
NR6A1 CDS2 NR2C1 HMGCS2 CYP21A2 METTL3 EMG1 MAF PPIA CACNG4 CD101 UBAP2 ZNF221 PRMT1 GPX5 SRR PSMC5 DRP2 DLEC1 C6 PART1 SLC2A2 IMPDH1 PPP1R7 GPR143
ADAM29 KRT34 ZNF550 SNRPA ZNF549 KRAS TRIM48 SLC18A1 PTGER3 GRAP2 CRX TLR6 MYO19 EWSR1 MDH2 ZNF385D RTN1 SLC22A8 LHB PHF8 KLK14 NTRK2 PGC INE1 LGALS13
ATG10 HIRA CEBPE FOXB1 BARX2 PDK3 CALCA HS3ST2 PPFIA2 GTF2I ADAMTSL2 FOXN1 ADAM11 SLCO1A2 PRRG3 CLN8 RMST PGM5 TDRD3 PAMR1 GRIN1 EFCC1 CD14 PDE1B RALGDS
SLC4A7 KIR2DL5A CTTNBP2NL CDH22 VAMP1 CNGA3 RUFY2 CDKL5 CEP290 GAS2 INTS6 NDUFB8 OTOR GNLY PDE10A EMILIN2 LTB4R2 JPT1 DCC PNMA3 THOP1 YJU2 EYA1 KRT84 CCL13
POLR3G GUCA2B LCT ZNF143 NOL4 PCDH9 PRSS1 CSRP3 PDPR NDST4 KCNQ1DN P2RY10 PDE11A OR52A1 DBNDD1 ABCD2 WWC3 EIF4H ASB4 KCNC1 NAT8B SPICE1 HPX FANCC RGS12
REN C8G BATF CCDC47 CTRB2 NLGN4Y ATP4B DGKQ NIPBL CBLC PNMT STK25 PPBPP2 GPSM2 ACTC1 NEK9 FCMR EBP CTLA4 LIN7A CEACAM5 FOXH1 ARHGAP35 SLC24A3 TOM1L2
USH2A
